# ovarian cumulus expansion

Organism: Homo sapiens
Source: Gene Ontology annotations
Aspect: biological process
Evidence codes: IEA electronic annotation; ISS sequence or structural similarity

Increase in size of the cumulus surrounding the oocyte including change in morphology due to proliferation and dispersion of cumulus cells.

Genes annotated directly (3):
- TNFAIP6 (TNF alpha induced protein 6): involved in, ISS; IEA
- EREG (epiregulin): involved in, ISS; IEA
- BMPR1B (bone morphogenetic protein receptor type 1B): involved in, ISS; IEA

Identifier: GO:0001550
Parent terms: is a ovulation cycle process; is a developmental growth; part of antral ovarian follicle growth; part of fused antrum stage
